positive regulation of protein monoubiquitination
Bos taurus, Gene Ontology annotations

Any process that activates or increases the frequency, rate or extent of protein monoubiquitination.

Identifier: GO:1902527
Synonyms: positive regulation of protein monoubiquitinylation; positive regulation of protein monoubiquitylation; up regulation of protein monoubiquitination; up regulation of protein monoubiquitinylation; up regulation of protein monoubiquitylation; up-regulation of protein monoubiquitination
Parent terms: is a positive regulation of protein ubiquitination; is a regulation of protein monoubiquitination
Regulates: positively regulates protein monoubiquitination
Aspect: biological process
Evidence codes: IEA electronic annotation

Genes annotated directly (3):
- UBB (ubiquitin B): involved in, IEA
- FANCM (FA complementation group M): involved in, IEA
- PEF1 (penta-EF-hand domain containing 1): involved in, IEA
